Organism: Homo sapiens
Source: miEAA, miRWalk GO mature

microRNAs (33):
hsa-let-7a-5p, hsa-let-7d-5p, hsa-miR-101-3p, hsa-miR-106a-5p, hsa-miR-106b-5p, hsa-miR-124-3p, hsa-miR-1260b, hsa-miR-128-3p, hsa-miR-130a-3p, hsa-miR-141-3p, hsa-miR-15a-5p, hsa-miR-16-5p, hsa-miR-17-5p, hsa-miR-196a-5p, hsa-miR-200a-3p, hsa-miR-200b-3p, hsa-miR-200c-3p, hsa-miR-204-5p, hsa-miR-20a-5p, hsa-miR-222-3p, hsa-miR-30b-5p, hsa-miR-328-3p, hsa-miR-346, hsa-miR-3620-3p, hsa-miR-423-3p,
hsa-miR-429, hsa-miR-484, hsa-miR-500a-5p, hsa-miR-520c-3p, hsa-miR-532-3p, hsa-miR-7-5p, hsa-miR-877-3p, hsa-miR-93-5p

microRNA set: GO0007176 regulation of epidermal growth factor activated receptor activity
